Relations of Homo sapiens EBAG9 in MSigDB transcription factor motif sets, through Pathway Commons

EBAG9 has its expression controlled by ELF2; FOXO4; GTF3A; KAT2B; LEF1; MAX; MAZ; MYC; SP1; TCF4; ZBTB14.